# farnesyl diphosphate

Organism: Homo sapiens
Source: DSigDB
Evidence: Therapeutic Target Database

Inhibitor (4):
NPY4R2, FNTA, FNTB, FDPS
